# host response to induction by symbiont of tumor, nodule or growth in host

Organism: Arabidopsis thaliana
Source: Gene Ontology annotations
Aspect: biological process
Evidence codes: IMP mutant phenotype

Any process that results in a change in the state or activity of a host cell or organism (in terms of movement, secretion, enzyme production, gene expression, etc.) as a result of the formation of an abnormal mass of cells in the host organism, induced by a symbiont. The host is defined as the larger of the organisms involved in a symbiotic interaction.

Genes annotated directly (1):
- IMPA-4 (importin alpha isoform 4): acts upstream of or within, IMP PMID:18836040

Identifier: GO:0080034
Parent terms: is a response to symbiont
